Regulon: AT1G47655 binding targets
Species: Arabidopsis thaliana
Database: Plant Cistrome DAP-seq (O'Malley et al. 2016)
Family: C2C2dof
Product: Dof-type zinc finger DNA-binding family protein
GEO sample: GSM1925166
Assay: DAP-seq on PCR-amplified, unmethylated leaf genomic DNA
Peaks: 6964
Target rule: peak summit from 1,000 bp upstream to 200 bp downstream of the gene start

Genes with a peak near their start (2350):
AT5G22600, AT1G27200, AT5G27140, AT1G44542, WIP3, AT4G13650, AT2G41600, AUF1, AT2G12905, AT1G09470, AT2G27730, AT5G43680, AT1G07280, GALS2, AT3G53190, A/N-InvB, HXK3, AT4G37920, AT5G17440, AT5G18980, AT3G54310, AT3G19085, AT3G27884, AO1, HB52,
AT3G23420, AT5G59105, ARA4, AT5G13410, NADP-ME3, AT2G46140, AT3G59110, AT5G40540, SK 11, ATHM3, APG3, AT1G01830, AT2G34200, AT3G45070, LYK3, AT1G77020, MAKR5, AT1G69610, MYB106, AT5G63020, AT5G06130, MOS1, AT1G69910, AT3G49055, AT1G50020,
AT5G15660, LAC13, BBX8, AT2G04675, AT3G51230, AT5G28052, AT3G54780, ATHSP22.0, SCRL14, CLE40, PLDGAMMA1, AT5G38400, AT5G42895, AT4G39840, AT3G04990, AT3G23160, BSK1, GDCH, AT2G40390, CEL2, AT5G48500, RGF3, AT1G50100, TPPB, AT4G37520,
AT4G33290, AT1G47390, AT3G02770, AT5G08430, AT5G05830, HDG8, AT2G43795, AT1G74150, AT1G66920, AT5G66500, AT3G60070, ACR8, AT4G30150, AT5G38310, AT5G48790, KAN3, PNC1, AT1G58248, AT5G15948, AT4G32330, WRKY60, TBL1, AT2G18180, AT3G54120, AT1G70950,
AT1G12230, AT3G27700, AT3G48060, SAG29, AT2G35736, AT2G34080, SVL4, TLP1, CDPK19, XBCP3, YAB3, CIPK15, RLP37, RLP33, RABG3B, AT5G06060, AT5G39410, IAR3, AT5G01030, AT4G30770, RPT2, AT3G29036, AT1G02150, AAC2, AT3G28216,
eIF6B, AT1G28395, AT1G74790, AT3G60450, AT1G67590, MIR391, AT2G10940, AT5G45540, AT5G49280, AT1G77480, AT2G22080, AT1G64700, AT3G17950, AT2G38995, AT1G63520, AT2G23321, AT1G34470, AT4G22214, AT5G44080, GXMT1, AT4G27350, AT3G44760, GRP2B, XIJ, AT1G49100,
AT1G09040, AT5G48630, AT1G34150, TRM14, AT3G46190, AT1G55200, AT1G48210, AT4G00234, CLE16, SC3, AKR4C8, CDKB2;1, AT4G04750, AT5G19960, HA5, AT1G28580, BLH11, AT4G20980, ARIA, MBD9, VDAC2, UBP1A, AIRP1, PIP1;5, OFP8,
UTR2, EIN3, AT1G05577, AT1G03590, AT5G22990, AT1G09520, AT1G47570, KNAT3, CCH, CHX21, AT4G39830, AT4G29450, SBT4.12, AT1G04890, AT1G29290, CRK11, PRR5, RTFL2, AT1G76994, SUVR2, SHY2, ENT4, AT5G13770, DDI1, ZIF1,
CLP2, MEE65, AT1G26970, AT2G42110, AT2G46320, CYP71A23, AT2G39860, AT3G50800, SPH8, AT4G02620, AT1G80520, MYB81, RTFL6, CBSX6, NPY3, RLP55, AT3G24420, AT3G28540, ECT3, UBQ3, MMD1, AT5G47160, EHD1, CYP84A4, AT4G12735,
AT5G13090, AT4G00305, AT1G76700, SUMO2, AT1G28930, LGT9, AT2G34290, AT2G32710, AT2G01990, SRF7, AT2G35733, AT3G46270, AT2G01913, ROPGEF10, AT1G70000, AT1G19330, MC1, AT2G02400, AT3G11300, AT3G44955, ASE2, ERG28, iPGAM1, CSN5A, SCRM2,
AT2G03500, AT3G22090, scpl39, AT3G07510, AT3G03550, AT4G29100, UBQ10, PDCB4, AT1G03040, AT1G31319, AT1G21150, AT3G62270, LOG5, scpl14, AT3G54100, OCT1, AT1G68650, DG1, SCRL26, AT1G61190, AT3G15357, DSEL, AT1G13195, AT1G11940, AT5G18500,
AT5G23370, TMN6, AT3G49725, AT4G22730, AT5G37474, LAC1, AT2G41550, AT3G62970, SOM, CNGC15, ACX4, AT1G23180, ABCB12, AT1G19010, cPT6, AT2G23945, AT3G63040, AT3G17490, ATMYC1, AT1G44120, AT4G11270, CRK2, DL1C, AT3G02760, AT3G23390,
AT4G24430, AT1G27595, AT3G48230, AT3G62070, PRMT10, ARF19, RR20, AT5G54460, AT5G10890, AT1G51670, AT3G42860, AT4G14380, AT4G00232, AT2G37670, RGF2, DHS1, AT3G49220, AT4G14930, SARK, AT1G10610, AT3G05675, AT1G62310, AT4G25980, AT3G52900, AT2G41233,
AT4G14615, AT2G16880, TIM44-2, AT3G11880, IRX15-L, AT3G53380, ARF3, NPGR2, AT2G36325, AT1G69252, MT2A, GSL11, GH9B8, AT5G26330, AT5G53451, AT3G47150, ERH3, LBO1, AT4G21895, AT3G15395, ABI2, AT1G34060, AT3G23910, AT4G26950, F8H,
AT1G65500, AT5G52410, BCAT7, AT5G11370, MAX2, AT3G04545, AT2G40120, LAC8, AT5G41640, AT4G34750, BZIP9, AT5G15640, AT5G47970, AT4G20300, AT1G29951, MES11, AT3G49142, ARF11, AT2G19540, AT2G41170, MYB61, AT5G20120, AT1G15490, AT4G18465, AT1G15370,
AT2G01023, AT5G08650, AT1G51730, ASA1, AGL79, AT4G17245, AT2G35840, ROF1, AT1G69485, AT5G56590, MLO8, AT4G17650, AT2G46567, SDG29, AT5G15950, AT3G12915, AT4G13960, CYCA1;2, HY5, FH6, AT3G47380, AT1G68330, AT1G14040, LCR54, AT5G57060,
D27, CRF1, MYB48, ANAC087, CRN, AT2G37000, AT1G04501, AT3G16070, AT5G06470, AT2G03740, GUS1, LpxB, AT2G32310, XERICO, MORF1, AT1G64235, AT3G27340, AT1G58242, AT1G30250, TOM20-3, AT4G36430, iqd32, AT2G40990, AT3G24040, AT4G36140,
PHS2, AT3G10330, LEP, AT3G51350, AT1G01260, AT1G28940, MYB80, AT1G29820, AT2G42720, AT5G38840, CYP722A1, MIF2, AT4G08740, RABC2b, HAM1, RUL1, AT4G10440, AT1G15420, RPS14, APL4, CDS4, GPK1, AT5G22810, ACA2, MIR156d,
PPC2, UMAMIT45, AT1G07080, AT5G10830, MIR848, ERD6, NRPB3, EBS3, AT2G35360, AT4G09640, AT4G26170, AT5G01020, AT3G25200, AT3G25610, HD2B, NET1C, AT5G42500, AT4G37100, AT4G14480, AT4G36270, SE, AT4G16024, MYB305, AT1G28040, AT3G16820,
AT5G13780, AT4G08730, GAT1_2.1, AT4G37440, AT1G05740, CYP76C3, ACX5, AT5G66560, AT3G06145, AT3G52870, RGF1, UMAMIT15, ORP4C, AT1G53010, AT3G51290, LNG1, AT5G65520, AT5G23350, PPX2, cdc2cAt, DBP1, GSTF4, NAC083, AT3G62590, AT3G19360,
AT1G80640, STP6, RGF8, GRF4, AT1G27210, AT5G08660, THX, AT2G28480, AT1G74510, AT4G29650, EMB2794, AT5G10946, ARV1, HB22, AT2G15760, AT2G17880, AT1G13930, AT2G01680, AT3G24068, FOLB3, AT2G20723, AT2G33840, ELF3, WIP1, NPC6,
ACBP3, AT2G30320, AT1G72175, FAF2, AT1G20970, AT3G30230, AT5G26630, TBL32, DIR1, AT4G16050, AT1G07710, AT5G37478, mSFC1, ARO1, STN8, SKOR, AT1G51538, AT3G06620, KP1, AT1G66020, AT2G46630, AT4G29680, PHF1, AT4G27360, AT4G30940,
AT1G01240, AT4G20430, HB20, TT16, SPD1, LD, AT4G38340, CRR42, AT1G17340, YKT61, AT1G31370, AT4G18570, AT1G80750, AT2G19710, AT2G16005, AT1G76770, AT5G48860, ACS, AT5G62910, AT5G66820, MIR822, ARL, bZIP5, AT5G41740, HAT1,
AT3G56130, AT1G20823, AT2G28660, AT5G02680, AT3G51632, HB1, AT2G34030, AT1G23520, CZF1, AT4G31020, AT4G17810, MAP70-5, NAC088, AT3G07930, VIK, AT2G24755, AT2G07687, RLP32, HIT3, AT3G18280, CKS, RPT5B, FAD2, AT3G58600, AT1G50110,
AT4G24060, AT5G42570, AT1G64628, AT1G26450, AT3G63450, AT5G27220, PLC9, PTAC7, PI, AT5G05220, AT5G14370, AT5G01720, AT1G21960, THFS, CLE17, SPS3F, AT3G62930, AT5G26749, AT5G24230, AAC1, AT1G51340, AT1G23050, AT3G09735, AT3G44171, AT1G34420,
EMB1444, AT1G29952, UBC30, AT1G14480, AT4G12850, AT1G78530, GH3.9, AT1G65780, AT3G41761, DR4, XTH11, PRS2, RLP46, PUP2, AT5G20440, C/VIF2, AATP1, AT4G32390, AT5G59790, AT5G19257, AT1G48530, WOX8, AT1G15430, XCP1, AT3G06210,
AT5G06610, PYL7, LCR29, AT1G19600, CBL10, AT3G02120, AT1G07690, HKT1, CAB2, NAC105, AT4G16790, AT3G20200, ADR1-L2, AT3G15720, AT2G44600, LSM3A, IDD16, AT1G62320, AT2G24700, RBL14, SYP131, MIR169c, AT1G70110, AT5G20860, AT5G05820,
PIN6, AT2G38820, PRA1.G2, AT5G26730, MYB40, AT5G36930, MIR781a, CYP705A30, ZAT11, AT5G41050, AT4G26380, AT5G14210, AT1G73890, GLR2.8, AT3G16220, AT3G48980, BHLH101, DAG2, AT1G30320, AT4G02630, AT1G07120, AT3G16970, AT2G27090, AT5G65240, FMA,
GSTU25, mtHsc70-1, PHOT2, AT1G27250, AT4G09965, AT2G42860, BAM1, RPK1, IAGLU, AT1G55800, AT5G52430, AT5G58490, NKS1, AT4G13590, RHM3, AT1G53070, EFE, AT3G09980, WOX13, AT3G02620, MSH1, FTSZ2-1, AT4G33700, AT4G23380, AT1G29370,
TGG1, AT1G06210, SBTI1.1, AT1G26590, AT4G30060, AT3G01960, AT3G51710, AT1G64920, GATA15, AT2G28810, AT1G50470, CPK5, ARP4A, AT2G28120, AT3G22080, MIR833a, AT4G34540, AT3G18940, AT2G37050, AT5G19060, AT3G17940, AT1G65342, AT1G04000, AT3G22970, AT3G42728,
AT5G47800, WRKY8, UBQ12, WRKY4, AT1G01320, UNE6, AT4G31615, AT4G40030, WNK10, AT3G22104, SHOT1, FBS1, AT3G60320, emb1138, AGD8, EHB1, AT4G29090, ATL5, KNU, AT3G11600, G6PD6, AT3G10090, LSH1, SGP2, AT4G32785,
AT5G53205, AT5G24690, AT1G10865, MIR160c, XTH14, AT5G02550, AT3G57720, AT5G53880, AT1G01890, AT5G40660, RKD5, AT3G27330, AT2G28320, AT3G25727, AT1G05450, AT3G53930, MIOX5, RIP4, AT4G19430, AT1G07700, AT1G55170, OTP43, AT4G11440, AT5G18310, ENODL4,
AT4G39700, AT3G26080, AT1G59780, ATSK12, AT1G66760, AT2G19090, AT1G13230, AT5G04080, AT5G04680, AT2G31345, ALB3, AT3G46690, AT2G19010, AT4G23770, CCP2, AT4G01330, AGL55, AT5G01980, AT1G01980, AT2G45590, AT5G48660, EXL7, AT1G02470, PRXQ, AT1G53040,
PGI1, AT3G48820, DPMS3, AT3G17500, GPDHC1, AT5G01430, EMB2765, MIR168a, AT4G28150, AT2G36570, UPB1, AT5G67490, AT3G53950, AT2G01220, AT2G34140, PECT1, CYP86A4, PIRL6, AT5G37840, IAR4, AT2G16019, AT5G03640, AT3G14780, AT4G31000, CAD1,
CIB1, AT4G16807, AT4G32350, EMB2799, AT1G75510, AT4G00270, AT5G57887, AT5G02210, VTC4, AT3G59570, AT3G01720, AT3G26010, AT3G50808, AT3G58150, AT2G39240, PSRP4, AIR3, AT3G63340, AT1G24267, AT5G45320, AT2G19700, NdhS, AT1G50660, AT1G17850, ERF4,
AT1G21380, ISU1, AT1G11362, THA1, AT1G77580, AT4G30020, AT4G23350, UGT89B1, AT1G50603, AT3G05050, NF-YA8, LrgB, AT4G09970, AT5G23890, NPH4, XXT4, UGT85A3, AT4G24710, AT2G34123, RABA2D, AT3G28220, BZS1, CEL3, TET5, SCL14,
AT5G17980, AT5G10290, NRPC1, AT5G43240, AT1G23530, RHD4, AT3G48440, AT1G64850, AT1G72210, APRL6, AT3G44780, AT2G43445, AT5G06730, AT1G26540, AT3G14172, AT1G72645, AT5G21090, AT4G31240, AT2G20722, AT5G64830, AT4G28820, ATL4, DOF2, AT1G03220, AT3G02910,
LPPepsilon2, AT1G05805, AT2G41190, AT1G30930, SPS2F, AT3G13910, ATK2, MIR395e, AT1G70120, AGP27, MIR160b, AT4G10925, AT4G33170, AT3G50730, AT1G17640, AT5G54531, AT1G16310, AT5G46530, U2.4, AT3G21410, AT2G37420, AT3G17900, AT5G33330, MYB33, KNAT4,
AT4G12917, AT1G67170, AT4G08640, AT3G22600, DIN4, EMB1080, CRK30, PFA-DSP3, UPS2, ERO2, AT1G63510, ATTPS6, AT4G37550, AT4G04320, AT2G03630, AT1G66640, DAG1, AT4G15053, ARABIDILLO-2, AT5G24593, ANL2, AT5G26080, VDD, AT5G26180, AT5G36925,
PTI1-4, AT1G29950, AT5G48490, AT2G23700, AT4G16447, AT5G41970, ZFN1, AT3G19660, AT1G20967, AT1G26680, AT1G23040, HVA22C, AT4G08039, AT4G10390, REM22, NFU5, AT2G04865, AT5G48060, ACA1, AT1G07476, AT2G18910, AT5G55830, DRNL, AT2G31920, AT4G28020,
FLS6, MIR167b, GLR3.5, AT4G26488, AT4G21865, GGPS2, UMAMIT24, AT3G03700, AT1G66090, MS5, AT4G20760, MLP168, AT4G31280, AT5G52882, AT1G75295, CYP71B28, AT1G50820, AT1G71695, AT5G23170, AT5G63240, AT1G22690, AT3G17080, MAP2B, AT3G56480, AT1G14260,
AT1G21200, emb1974, AT3G59040, AT4G00880, SYTB, MYBC1, AT5G23390, AT4G33890, AT5G48575, AT5G62800, UMAMIT38, AT2G44700, AT4G05497, AT3G43430, AT3G47800, AT1G12000, MIR418, AT5G24620, AT2G32000, AT3G18420, AT1G53430, CDEF1, AT1G04380, AT1G05150, AT4G15460,
AT5G20940, AT1G51570, SWEET9, AT1G15730, AT3G45248, AT5G40980, AT2G30020, AT2G25460, LBD39, BLH8, AT5G55530, AT3G19663, AGL61, ATL2, BBX19, PHB6, AT1G08940, AT2G48060, ATLIG4, CYP82G1, BGLU10, AT4G24140, AT1G61240, RVE1, AT2G30960,
NS1, AT1G63300, AT1G13670, AT2G34190, AT2G18780, ARFB1A, AT1G50570, AT5G51570, HEMA2, AT4G23895, ATGP4, AT2G26380, AT4G02940, AT1G72700, EMB2217, MPK20, AT4G18870, AT1G70470, AT3G16350, AT5G51270, AT4G38250, NUDT8, SCAMP5, TBL43, AT3G11390,
AT5G16950, MUM2, AT2G32240, AAE11, AT5G47070, AT1G69290, AT3G51720, AT1G49470, ATG18D, AT2G30700, BIP2, AT5G58640, SPL, KINESIN-13A, AT3G61610, AT3G49150, AT4G24231, AT5G61190, AT4G35360, AT1G28100, PLL1, GSK1, AT4G31360, AT3G61825, AT5G16720,
AT3G52530, AT1G64561, bZIP16, AT5G50115, AT5G25840, GLTP2, DXR, MIR167c, ROC5, PUMP1, AT1G02575, AT5G52010, AT3G59980, AT3G17920, DJ1A, VPS28-1, AT1G79480, AT4G18520, AT2G18590, AT5G56070, 3xHMG-box1, ABCB28, AT5G55950, MOL1, AT2G14095,
AT3G60680, AT4G28380, AT3G12180, AT5G25050, MOB1-like, CYP71B30P, AT3G29633, AT3G61947, AT4G29920, CYP706A3, AT5G03905, AT1G33607, AT5G23970, ABCG6, PUM5, SEOR1, ARK3, CYP71B8, AT5G07360, UGT84A3, ASD2, AT-HSFB2B, AVP1, PLT2, AT4G38660,
NF-YC11, WNK2, RAC10, AGP31, AT1G09320, POLGAMMA2, AT4G12840, AT1G78880, AT1G10750, AT1G56418, AT5G37160, AT3G22020, AT4G24175, AT2G15320, CSLD2, AT3G28620, AT4G33565, WRKY50, OASB, AT3G55720, AT4G01703, EDA14, CPUORF7, AT4G22110, EXT3,
CRCK1, AT5G41100, TRM31, AT2G27160, BBX17, AT4G14020, AT4G10613, PIP1C, AT1G48180, GATA5, AT5G23760, PID2, AT5G56790, AT5G47380, AT5G01140, BGLU47, EXPA14, XXT3, AT4G28811, RLP13, RR2, AT1G26180, CCR1, SCE1, AT5G48750,
AT1G75170, AGL28, LOX4, AT4G26375, AT4G20390, AGP21, AT5G66950, AT1G61575, IIL1, AT3G22022, AT5G62065, EDA35, AT2G17920, AT3G23330, AT1G03370, SUVR1, BEH3, MKK6, AT1G09480, CUL1, AT4G29560, AT2G16730, AT1G34320, AT4G39240, AT1G48200,
AT1G27170, CDT1, AT1G16670, AT5G53730, PLA2-DELTA, AGL86, NAC095, AT5G57250, AT3G50790, AT4G04972, AT5G03250, AT1G59790, AT2G35310, LAP6, AT5G46420, AT5G44306, BGAL1, AT2G35880, HMA5, AT3G07870, AT5G41620, AT3G03270, AT1G77750, AT2G29995, GATA19,
EXO70H2, AT1G18660, AT5G18160, AT3G59080, LBD4, AT4G37608, PGSIP3, MYB50, AT5G05420, AT4G35380, IREG1, CLE41, ABCC3, EDA32, AT4G13330, AT2G25220, HYH, AT5G22210, AT5G24710, LCR69, AT3G62380, AT5G11780, AT4G20040, AT2G13900, MYR1,
AT5G05110, CID4, GID1B, AT3G16712, AT1G68935, AT5G10278, AT3G59068, LUG, PSS1, AT2G20721, AT3G17350, AT1G77940, UGT76B1, AT1G60060, Tic22-III, AT2G36700, MIR399a, WOX4, AT5G41650, CP12-3, MIR862, SK41, AT4G08630, AT1G43910, AT2G43760,
DSS1(V), AT5G12190, UMAMIT3, RALFL26, AT3G05602, AT2G37030, AT1G18210, AT1G16750, AT1G23940, BSK7, AT2G46580, PPAN, ACT2, AT5G40970, SPDS1, GRP19, AT1G22160, EPS1, AT5G40060, AT4G35025, RLP38, AT1G78110, AT1G33475, AT5G55550, ASP1,
AT3G24330, AT5G45020, AT1G58280, AT5G41490, AT1G09812, AT4G20160, AT5G10040, AT5G42360, MIR867, AT2G22955, AT4G30330, AT4G14096, HCF106, AT3G01450, AGO5, TBL14, AT3G50710, AT5G26710, CEN2, B120, EXPA1, iqd33, AT1G13040, AT2G01410, NAT7,
AT4G11120, AT5G59770, AT1G61700, AT3G27150, PIR121, MEE44, AT5G55780, CYP96A2, PUB13, PGA4, RTFL9, AT3G52535, AT1G52820, AT2G16018, AT2G03180, AT5G60090, AT1G52315, AT4G17240, EGY1, AT1G01840, AT5G50150, AT2G15830, FBH2, AT5G22550, CDC20.2,
SD2-5, AT2G36410, AT4G35589, Tudor1, AT4G04460, MIR166f, AT1G70185, AT3G19500, JLO, AP3, UBQ9, PAP22, AT1G73325, AT5G01090, AT5G40830, SOG1, AT5G50011, GRXC1, FRI, AT1G80220, AT1G53370, AT2G19660, EXPA4, AT5G44150, AT5G17850,
AT4G00940, AT5G12890, KAN2, HUA2, AT1G63240, AT3G21610, AT3G09505, AT1G06149, PLC5, PS2, AT1G09575, AT4G18670, AT4G26483, AT3G01730, GolS10, LOX3, AT5G05090, MLO6, OPS, AT3G21080, AT3G45851, AT2G22482, AT4G37810, TY1, CNX1,
AT4G34220, AT1G76590, AT3G43610, BGLU36, AT5G59360, AT4G38670, AT2G30550, UMAMIT22, AT3G57157, CB5-C, ACT9, AT4G22380, RLP21, AT3G53390, AT1G12600, AT2G18830, AT1G62045, CLPS5, AT1G32928, AT1G34040, PLP6, AT1G80030, AT3G57710, ACS11, AT3G08600,
AT4G08176, DRH1, AT1G66080, AT3G18500, AT1G76550, U3B, AT2G31930, AT4G00890, AT2G05510, AT2G44000, RACK1B_AT, AT3G27835, AT5G01300, AT5G10700, EXO70C2, AT4G22170, AT3G57830, AT5G08480, AT3G11830, AT1G20150, AT2G47960, TT7, RHA2B, LOG2, AT3G51075,
AT1G43680, AT3G07690, TLP-3, SON1, AT2G21080, ROS3, AT5G48465, AT3G29075, AT3G02300, AT5G01440, NIK3, AT3G16940, ckl12, AT1G33950, AT4G37080, ENGase85B, AT1G22830, RALFL13, AT1G66173, AT4G17280, AT1G04430, AT1G65830, AT1G57610, AT5G60170, FLP1,
BRG2, SMZ, AT4G15061, AT3G50120, AT1G53163, AT1G54310, AT5G17270, AT3G03305, AT1G07760, PPa2, AT1G27900, MIR166b, AT3G51700, AT1G31440, BB, AT5G62820, AT4G13990, AT4G01671, AT5G58340, NPY5, SPL4, AT4G16140, HON5, AT1G51300, AT4G00420,
AT1G29380, AT3G24070, AT3G24929, AT1G07300, AT3G03828, AT5G28491, LCR3, AT5G53486, AT3G06142, AT5G61412, AT1G02610, AT5G04710, AT1G55928, AT4G33160, SPK1, AT1G72600, AT1G57613, VPS24.2, EXPA15, CML30, AT3G17155, AT1G13920, AT2G03250, ATPMEPCRD, AT1G67850,
AT1G75260, EMB3011, AT4G24204, HTA11, CERK1, AT2G45750, RANGAP1, MYB118, ABO3, PEX3, CVP2, PTR1, AT1G44940, TSA1, SIM, RING, PDLP1, LCB1, ABCG9, MIR399c, TRN2, AT3G63020, IPMI2, AT1G77040, AT3G52260,
AT2G38660, AT4G11800, NPY4, NAK, CFM3A, AT-HSFA7B, AT1G67720, AT2G28870, AT1G70985, AT1G06020, AT2G35680, AT4G23390, AT4G18440, AT5G03620, BBX13, MBAC1, AT1G66630, GLR2.4, AT5G03310, AT2G30350, ABCI7, VEL1, AT1G64380, LBD18, AT2G21130,
KICP-02, AT1G20810, GRF6, AT1G04990, IMD3, NST-K1, AT5G06043, AT1G07850, AT2G38150, AT3G06130, GSL05, PIF3, J8, AT5G38010, AT3G52520, AT2G34150, AT5G40960, AT1G14910, AT5G58950, MIR426, AT4G10630, AT4G26675, AT2G32210, AT3G47400, AT2G22145,
AT3G05327, AT5G62576, AT1G26610, VPS34, AT4G17565, AT5G10990, AT1G26790, RGXT2, EMB1865, FOA1, AT5G29054, AT1G03540, PGIP1, AT2G25480, AT5G19700, TRM13, ARF4, TIM17-2, SAP130a, XIF, CRY2, KUP9, NAP57, AT1G63490, AT3G54550,
SRO2, AT5G48470, AT1G15757, AT5G50010, AT1G50830, DAD1, AT4G39750, AT1G06420, CDPK9, AT4G14120, AT5G22450, AT3G17410, AT1G13830, EMB2744, AT4G09160, LCR, ELO1, iPGAM2, AT1G68820, AT2G19350, AT1G11185, AT4G02660, AT5G49320, AT5G42430, SDE3,
MIR159a, AT2G34186, PRMT6, AT4G26650, AT5G47060, AT2G42360, AT5G49334, AT4G19180, AT3G10415, AT4G39820, CPK25, AT5G21030, AT5G15000, AT2G16020, AT5G45190, AT3G59350, AT1G16430, GLR3.6, GLOX1, AT4G09040, AT4G32600, AT2G37100, HXK1, AT1G78882, AT4G32270,
AT5G58110, GRF3, CYCP1;1, AT2G24140, AT1G62870, AT2G34240, ACHT4, IDD11, AT1G27385, AT1G71810, AT4G27740, ETT, AT2G42320, AT5G63180, AT5G41550, AT2G45300, AT2G39850, GATA3, AT1G75620, AT5G63063, GPP1, AT5G61890, HDG1, AT1G53366, STN1,
AT1G70250, SUC5, AT2G26030, AT2G43160, AT5G39865, ZPR1, CYP702A8, AT2G05500, AT1G42980, AT5G51880, AT4G37180, AT4G03230, MAF4, FKD1, AT1G49405, AT5G04980, WOX2, AT4G08160, AT5G45920, AT2G45120, SETH6, AT1G05290, AGO3, WHY1, BLT,
AT4G39040, NAC101, AT2G05360, AT1G34640, AT4G01600, AT3G03000, AT2G23890, AT5G60160, AT1G67600, AT4G12580, PXY, AT5G55750, MSL5, AT5G67170, AT4G04650, TAP38, AT3G58770, AT1G04500, AT5G15520, AT3G20015, AT5G08010, AT5G11130, CLE9, AT2G16594, emb1441,
AT3G05670, AT1G14600, AT2G38250, KEA2, SEU, AT1G15350, ERL2, GATL2, AT4G14090, GulLO3, RHA1A, AT4G18450, UVR3, AT4G19200, AT5G64030, AT3G05320, AT1G69520, AT2G30362, AT5G63230, DTX35, AT3G44960, AT2G01210, AT1G54240, MES5, AT4G33810,
RCI2A, AT1G15160, AT3G52072, AT1G23130, CAX9, AT4G12090, DCP1, AT2G21640, AT1G14518, AT2G31940, AT3G01490, AT5G44005, AT5G45910, CLPB2, AT2G45540, AT1G78890, AT2G26390, AT3G15420, AT1G55760, AT1G22700, AT2G19850, UBC35, AT5G35970, AT4G12060, CRK4,
AT3G55430, AT2G43261, AT3G05770, NDPK2, AT3G25210, HAM4, AT5G01910, APX2, BGLU3, AT3G15690, AT2G34540, AGL15, BOB1, AT3G01750, CNGC4, IPS1, AT2G40260, ZAT, AT1G23560, AT5G09345, AT1G55210, AT3G50030, CCR2, AT4G26130, AT2G24230,
TAPX, AT3G27400, AT5G63930, PGK1, AT3G47540, AT5G45440, WIH1, AT2G04070, AT5G55980, AT5G41060, AT3G46800, SLD1, MKK4, AT3G50780, AT5G26090, AT5G16450, DFO, SSE1, AT5G39380, HCA2, AT4G01455, AT1G44608, AT4G31330, SNAP33, TES,
scpl41, AT3G22968, AT4G14250, GLR2.9, CKX7, RABA2c, SGP1, AT1G28950, AT2G40820, MLH1, AT5G55970, SUVH9, PATL2, AT4G14226, SCP2, AT4G08170, AT1G71870, AT3G10930, SPL5, AT1G49230, GTA2, AT3G63480, AT2G30940, BZIP27, RCAR1,
AT5G53030, AT3G25795, AT4G05260, AT3G57940, MIR319a, AT5G47150, AT1G53705, AT5G09800, PAP1, AT1G76190, EDA16, TOC120, AT2G40400, ARR15, AFH14, AT1G62790, TCP8, IDH2, AT3G11770, AT5G11360, AT5G07810, PDF2.1, AT1G13380, BRL1, AT3G59765,
AT1G19340, GTL1, AT3G61950, GSTT1, RIN4, FUS5, PAB1, AT4G18970, RPL12-B, AT5G46310, WAVH1, AT2G46380, AMT2, AT3G58020, AT5G40910, DCF, AT2G20450, GATA6, AT5G23360, GSTU10, AT5G48657, MIR172e, AT3G53010, AT2G42080, HDG4,
AT1G06360, MAP65-7, AT3G54390, SDP1-LIKE, ACT12, CSLA03, PLIM2b, AT2G30460, SUVR5, AT5G26731, SFGH, AT1G70430, AT3G61820, KCS5, AT4G20150, NGA1, CYP78A9, AT3G24110, MYB19, AT5G41890, AT2G35540, LCR57, AT1G72960, AT5G18600, EB1B,
AT5G60400, SSL1, AT3G50020, AT3G27027, AT3G17270, AT4G03010, RPS6, DPA, AT1G29810, AT3G57965, XTH10, AT5G58610, AT5G41130, AT2G47250, AT4G30350, AT2G22070, NHL25, GATA12, WRKY32, AT2G23040, AT1G63430, EMB2752, PDCB3, AT3G07350, AT3G07565,
AT2G44120, IDD14, AT5G10770, EDA40, AT1G52130, AT5G56120, SAD1, AT1G48220, AT5G64150, AT3G22620, AMI1, AT5G60080, AT4G31030, IQD12, AT1G69572, AT4G38052, AT1G02040, NAC084, HERK2, AT2G16881, AT5G53080, VPS35C, AT3G18020, SPDS3, AT2G41905,
AT4G13505, AT5G62960, FLA17, AT3G17540, AT3G66652, ARR7, AT3G25750, AT3G12730, AT1G23340, AT3G11930, PIN7, AT5G44040, AT3G61790, WRKY36, ACBP1, GAE4, TOE2, NAC099, AT4G04980, AT4G08035, AT4G02480, scpl18, AT1G26771, BOR1, AT4G36170,
MIR395f, AT1G77405, AT5G41800, EIL2, BGLU11, AT1G78865, chx28, WNK5, DJ1C, AT4G39970, PERK12, ALIS1, BPC2, RSH2, GSL12, AT3G20930, GLB1, AT5G12280, ILR1, NAF1, AT1G63110, AT5G65660, AT2G18240, AT1G80980, AT4G12150,
AT5G57480, TIP, AILP1, GGT3, AT2G01275, AT5G66675, AT5G48800, CYP710A3, ATG8H, AT1G63206, AT2G32788, AT3G24518, AT5G10060, AT4G02010, AT3G57930, AT2G31820, AT3G06070, PBE1, SCL3, AT5G13880, AT4G20095, AT4G13780, AT3G43431, AT4G19160, AT5G49410,
AT3G13630, AT3G09085, MIR403, AT1G53420, AT1G61690, AGL24, ABCA7, MYC4, DMS11, AT4G35540, SYP71, AT1G62030, AT1G51580, AT5G42940, AT4G27450, RSH4, AT1G80510, ECT1, AT3G44220, ACHT2, AT1G71680, AT5G44440, HEMG2, APK3, NAC052,
DRB5, PUB22, UMAMIT29, AT1G27690, AT2G30650, TPS13, AT5G10820, AT5G63700, UBC29, AT3G47160, AT5G54067, AT3G41979, AT5G54020, AT4G33280, AT3G56930, AT1G06710, AT5G08350, GR-RBP3, MGP1, AT2G02880, AT5G27930, AT4G38050, AT3G57450, AT4G31248, AT5G56530,
TRM11, CEP1, LHCB4.3, PDF1.2c, AT4G24320, AT1G26550, emb1129, AT5G19950, PUB38, ABIL2, AT1G10120, ADG1, AT3G30345, CRK1, AT3G57400, TBL28, AT1G69587, AT5G41180, AT1G51480, AT5G19830, AT4G19590, LUL4, AT5G57500, AT1G03440, AT2G33280,
NET2D, AT3G11210, NPC2, SYP112, AT1G15740, AT1G54720, AT4G04670, AT1G22810, AT1G77400, AT5G55690, MYB3R-3, AT1G28310, ABCC11, AT4G21910, CYP72A14, WRKY61, AT3G45330, AT5G50012, MYB60, SULTR1;3, AT1G54460, NANA, AT1G63870, AT5G02670, AT1G63730,
AT3G13990, ADF5, AT5G44050, AT4G11450, AT3G05600, AT1G27180, AT2G05270, AT3G20920, AT5G53840, D6PK, AT5G11770, AT4G15990, AT1G80990, MSRB2, emb1379, AT5G11330, AT1G20800, AT5G35180, AGF1, AT4G35370, AT3G59340, CYP89A7, SAM1, DRP4C, TIM13,
AT1G80810, HMGS, NVL, MIR163, AT5G56890, bbx23, TMKL1, AT1G72580, AT4G01290, AT5G10460, AT5G03668, AT4G08460, MGL, AT3G12470, PBL1, AT2G05915, AT2G19420, ATBFRUCT1, AT5G11990, DGL, AT4G03170, AT3G01175, AT1G22882, AT2G26882, MKK3,
AT5G10570, KIN10, AT2G27740, EMB1030, IQD14, RPS2, ARR3, FWA, AT5G44720, AT5G54480, AT3G61723, CYP89A2, AT1G77060, AT1G18740, AT4G19080, AT5G18260, DOF4.4, AT2G23360, XTH28, scpl28, SLY1, AT4G23520, EB1a, AT4G39675, ATM1,
WAK4, PGSIP4, AT1G09625, AT5G20180, AT1G63205, AT5G01700, AT5G57640, AT5G61445, AT4G18422, NTT1, MYB0, AT3G29050, GH9A4, ARF9, AT4G35263, AT4G03635, AT3G16880, AT3G03790, RXF12, AT4G22285, AT3G11230, TTR1, AT2G11620, TSBtype2, ARP1,
AT2G37600, AT3G50200, AT5G60142, AT5G60150, AT5G23460, CH1, MYB1, AT5G40050, AT4G22165, AT3G03880, AT5G07940, ACO2, VAMP727, AT5G06580, AT1G21835, PIN3, AT1G50440, AT5G11900, MC8, AT3G51500, AT5G12920, AT2G37910, AT1G03720, IDH1, AT5G51920
